Organism: Homo sapiens
Source: Harmonizome dataset Phosphosite Textmining Biological Term Annotations
Set type: biological term
Association: protein-biological term associations by occurrence of biological term in abstracts of publications describing phosphosite on protein
Measurement: association by text-mining

Genes (350):
AATF, ABL1, ACACA, ACLY, ACP1, ADD1, AFDN, AGTR1, AKAP12, AKT1, ALK, ANXA2, APC, AR, ARHGEF7, ATF1, ATF2, ATM, ATR, AURKA, AURKB, BAD, BARD1, BAX, BCAR1,
BCL2, BCL2L1, BCR, BIRC5, BLK, BORA, BRAF, BRCA1, BRIP1, BTG1, CAD, CALD1, CAMK2B, CASP8, CASP9, CAV1, CBL, CCNA2, CCND1, CCNE2, CCT2, CD84, CDC20, CDC25A, CDC25B,
CDC25C, CDC27, CDC34, CDC37, CDC6, CDC7, CDCA5, CDCA7, CDCA8, CDK1, CDK2, CDK5, CDKN1A, CDKN1B, CDX2, CEACAM1, CEBPA, CEBPB, CENPA, CEP55, CETN2, CFL1, CHEK1, CHEK2, CHMP4C,
CHUK, CKAP2, CREB1, CRKL, CRYAB, CSF1R, CSF2RB, CSF3R, CSK, CTCF, CTNNB1, CUL5, DAB2, DCP1A, DDIT3, DES, DLG1, DLG4, DLGAP1, DNM1L, DOCK7, DOK2, DSN1, DUSP1, DUSP12,
DYNLL1, ECT2, EGFR, EIF2AK2, EIF4E, EIF4EBP1, ELK1, EPB41, EPOR, ERBB2, ERBB4, ERF, ESPL1, ESR1, ESR2, EZR, FADD, FEN1, FGF2, FGFR1, FLT1, FLT3, FOS, FOXO1, FOXO3,
FYN, GAB1, GAB2, GFAP, GJA1, GORASP1, GPSM2, GSK3A, GSK3B, H1-5, H2AX, H3-3A, H3-3B, H3C1, HDAC1, HDAC5, HSP90AA1, HSPB1, HTT, ID2, IFNAR2, IGF1R, IKBKB, IKBKG, IKZF1,
IL2RB, IL4R, IL6ST, IL7R, IL9R, INCENP, INPPL1, INSR, IREB2, IRS1, JAK2, JUN, KCNJ2, KDR, KIF11, KIF23, KIF2C, KIT, KRT8, LAT, LATS2, LCK, LIG3, LYN, MAK,
MAP2K1, MAP2K2, MAP2K4, MAP2K5, MAP2K6, MAP3K3, MAP9, MAPK1, MAPK14, MAPK3, MAPK6, MAPK7, MAPK8, MAPK9, MAPKAPK2, MAPRE3, MAPT, MAX, MCL1, MCTS1, MET, MKNK1, MMP14, MPL, MPLKIP,
MSN, MST1R, MTOR, MYC, MYL12B, MYL9, MYOD1, NCAM1, NCOA3, NDC80, NDEL1, NEDD1, NEK11, NEK9, NF2, NFATC2, NFKBIA, NINL, NOS3, NPM1, NR4A1, NTRK2, NTRK3, NUDC, NUMA1,
NUSAP1, ORC1, ORC2, PAG1, PAK1, PDGFRA, PDGFRB, PDPK1, PEAK1, PECAM1, PGR, PIK3C2A, PIM1, PIMREG, PIN1, PITPNM1, PKMYT1, PKN1, PLCG1, PLD2, PLK1, POLDIP3, POLR2A, PPP1CA, PPP1R12A,
PPP1R14A, PPP1R2, PRC1, PRKAA1, PRKAA2, PRKCD, PRKCE, PRKCZ, PRKD1, PRKD3, PRL, PSMA2, PTEN, PTK2, PTK2B, PTMA, PTPRA, PTTG2, PXN, RAB11FIP3, RACGAP1, RAF1, RAP1GAP, RASSF1, RB1,
RBBP8, RBL1, RBL2, RCC1, RDX, RELA, RET, RHOA, RNF7, RPS3, RPS6, RPS6KA1, RPS6KA5, RPS6KB1, RPTOR, RRN3, RUNX1, RUNX2, RXRA, S100A11, SERPINA1, SGK1, SHC1, SHC3, SIPA1L1,
SIRT2, SKAP2, SMAD3, SMC1A, SP1, SPAG5, SPRY2, SRC, SSTR2, STAMBP, STAT1, STAT3, STAT4, STAT5A, STAT5B, STIM1, STK11, STK3, STK38, STK38L, SUGT1, SVIL, TACC3, TCF3, TGFBR1,
TJP1, TOB1, TOM1L1, TOP2A, TP53, TP53BP1, TPD52, TPT1, TRIM28, TSC2, TSPYL2, TTK, TUBG1, UBE2A, UBE2I, UHRF1, USP8, VAV3, VCP, VIM, WEE1, WWC1, YAP1, YY1, ZC3HC1

Gene list: cell-division
The process resulting in division and partitioning of components of a cell to form more cells; may or may not be accompanied by the physical separation of a cell into distinct, individually membrane-bounded daughter cells. (Gene Ontology, GO_0051301)
